Organism: Homo sapiens
Source: Human Phenotype Ontology gene annotations

Genes with this phenotype in their diseases (2):
- FOXF1 (forkhead box F1): alveolar capillary dysplasia with misalignment of pulmonary veins (OMIM:265380, 44/51)
- SFTPB (surfactant protein B): surfactant metabolism dysfunction, pulmonary, 1 (OMIM:265120, 1/3)

Phenotype: Misalignment of the pulmonary veins
The term is commonly used to describe a putative abnormal location of pulmonary vein branches adjacent to pulmonary arteries within the same adventitial sheath. However, evidence has been provided that the vessels in question are not pulmonary veins, however represent dilated bronchial veins.
Identifier: HP:0033186
Parent terms: is a Abnormal pulmonary vein morphology
